Compound: LCL-161
Species: Homo sapiens
Database: Probes & Drugs

Targets (6):
- BIRC5 (baculoviral IAP repeat containing 5): modulator
- BIRC7 (baculoviral IAP repeat containing 7): modulator; biochemical pActivity 7.94
- BIRC2 (baculoviral IAP repeat containing 2): inhibitor, modulator; biochemical pActivity 7.24; cellular pActivity 9.4
- BIRC3 (baculoviral IAP repeat containing 3): modulator; biochemical pActivity 7.78
- NAIP (NLR family apoptosis inhibitory protein): modulator
- XIAP (X-linked inhibitor of apoptosis): inhibitor, modulator; biochemical pActivity 7.52; cellular pActivity 7.39
